Organism: Homo sapiens
Source: Enrichr library Rummagene transcription factors
Set type: gene sets mined from supplementary tables of open-access papers
Resource: https://rummagene.com/

Genes (241):
FEN1, KRTAP10-10, UHRF1, AURKA, CEP192, HAUS6, HSPA8, RACGAP1, NCAPD3, CKS1B, EPB42, STMN1, TYMS, TPX2, ITGB3BP, EML4, CCNA2, CDC7, WDR77, RBBP4, TTK, DCK, VRK1, DNAJC12, ALDH6A1,
CENPE, EZH2, RRM1, NHP2, HMMR, SLBP, SRM, CDT1, SERPINA3, MAD2L1, KRT7, KIF23, THPO, CCDC15, BIRC5, MGP, E2F8, PLCH1, DGUOK, NCAPD2, PPIC, KNTC1, MGST3, KRTAP10-8, CDCA3,
AMY1B, RUFY2, AMY1C, NT5C3A, CENPC, PLK4, ALDH9A1, DNAI7, KIF11, HJURP, BPHL, CENPH, CENPN, LMNB1, ABCF2-H2BK1, PTGER3, NCAPG, TERF1, CDC45, CENPW, STON1-GTF2A1L, CYP1A2, CPNE1, AMY2B, JAK1,
CENPS-CORT, PTTG2, MCM5, TALDO1, RANBP1, LIMD2, FNIP2, NSDHL, ERCC6L, GIMD1, BARD1, KRTAP10-6, CENPL, WEE1, DIAPH3, EXO1, KIF20A, HABP2, PDSS1, MIS12, PLK1, ENTPD1, INCENP, CYP8B1, RHAG,
CENPP, ASF1A, RRM2, TENM2, PSMG4, GLUL, HSP90AA1, KIF4B, RPA2, DIMT1, CENPS, BORA, CENPK, BRCA1, VIM, HSP90AA4P, TTPA, MCM6, KIF15, SLF1, ST3GAL1, MTFR2, SGO1, HAUS1, KRTAP10-12,
LYSMD4, OXCT1, TUBB2B, CHAF1B, UBE2T, SMC2, KRTAP10-2, TACC3, PRC1, CFH, CDKN3, RPH3AL, SMC4, COLEC12, DTL, HMGB2, ABCF2, MCM3, DLGAP5, AMD1, BUB1B, JUN, SKA3, CDK1, TOMM5,
DUT, KNL1, PTTG3P, TRIP13, PTTG1, HEMGN, KRTAP10-5, G2E3, PRRG1, KRTAP10-9, TULP3, CKAP2, AMY2A, LRRFIP1, TUBB1, CENPI, KRTAP10-1, POP5, TPMT, ITIH3, RPA3, AKAP12, IGFBP2, MELK, ANLN,
NOP16, TSPO2, FHL2, SELENOI, NUSAP1, DEPDC1, CKS2, NUF2, PBK, TOP2A, CLDN2, ERI2, ECT2, HELLS, MCM2, LRRC17, KRTAP10-4, CA13, SERPINF1, CENPQ, CCNB2, CYCS, LAP3, SPDYA, ZHX1,
FIGNL1, PCNA, NCAPH, CSNK1G1, MSMB, MFSD2A, CCNB3, ASPM, CENPF, KIF2C, ARHGEF39, HNRNPM, HASPIN, POLA1, FOXM1, KRTAP10-3, FGF19, ALDH1A3, KPNA2, AMY1A, PPP1R3B, STON1, ODC1, BRCA2, KNSTRN,
VASH1, VWA1, NDC80, RHOB, H2AZ1, FBXO39, KIF4A, KRTAP10-11, CDC20, DCX, SMARCD3, BHLHE40, ACMSD, NEK2, EPB41L5, COX11

Set: PMC6151027-12864 2018 5080 MOESM3 ESM.xlsx-E16 Vs E18 231 AR-DEGs-Symbol AR
Study: PMC6151027
